# heart primordium

Organism: Danio rerio
Source: FishEnrichr library Anatomy GeneRIF
Set type: genes linked to the term through PubMed papers that mention both

Genes (17):
192346, bmp4, cdx4, cemip2, fabp2, fn1a, gna13b, grk3, grk5, itga5, s1pr2, snai1b, spns2, tac1, tal1, wwtr1, yap1
